Organism: Homo sapiens
Source: ChIP-Atlas target genes
Method: ChIP-seq peaks within 1 kb of the transcription start site, averaged over public experiments; at most 1,000 genes are listed

Genes ranked by mean peak score (1000):
CBX4, MTRNR2L2, KAT6B, MTRNR2L8, ADGRB1, SIGLEC1, PSCA, SPACA3, LIM2, ZNF71, PTP4A2, SYT3, CA11, PALM3, CPN2, ZNF239, DLG4, NAP1L5, GGT5, TMEM278, SMURF1, HK1, SIRT1, PLPPR2, PTAFR,
CIC, ARHGEF15, TMEM119, ZNF611, ZNF300, FGD3, ZNF808, FRMD1, ZNF841, FBXO46, ZNF83, ATP1A2, ATP1A3, UBE2QL1, LCK, DCUN1D4, GMPPA, KISS1, C9orf152, RAP1GAP2, THOC3, NXNL2, DNAJB8, C19orf81, ACTN4,
SPRED3, PRKAG3, SLC12A5, RNASE7, C2CD2, KLK14, COTL1, ABAT, MYL3, GPSM3, KCNJ14, NPHS1, DEFB119, TSKS, DGKA, LRCOL1, SRCIN1, SIGIRR, ODAD1, PPP1R1B, SPACA6, TPPP3, MB, CALN1, ARHGAP27,
GUK1, MLF1, ALOX12B, IFNL3, PTGIR, DEFB116, FAM135B, MARS1, ITGB2, ARHGAP9, HTR1A, TDRD12, ZNF761, ASIC2, KLHL26, SF3B6, FAM228B, DCST2, DCST1, OTOP2, LY6G5C, DLGAP3, GLI2, EMID1, FAM168A,
CST2, ZNF565, ZNF146, SLC7A6, DEDD, CHRNA10, PIANP, RAB7B, C3orf70, AZU1, PLEC, IL11, CST4, TAS1R2, OLFM2, SYCE3, CYSLTR2, ARFGEF2, GALP, IL17B, PTGIS, CDH24, ASB2, ZNF383, OXR1,
FBXO24, ZNF888, TDRD15, ILRUN, SNAP47, JMJD4, AHDC1, ZNF765-ZNF761, ZNF765, SEMA3F, C1orf167, TMEM91, ARID3C, LFNG, IGFL1, ERFL, CTTN, CELF6, RAMP3, LMTK3, CHRNA7, SEPTIN3, SNX8, RUNX1T1, IQCF5,
CUX2, HIRIP3, FAM3D, CCDC120, CLPB, SCGB1A1, YPEL4, RAB8B, EVI5L, CCDC187, SBK3, SLC8A2, LHX6, GNG7, WNK3, TNFSF8, LRRC42, IFT25, PRKAR1B, MAP3K19, THY1, PPP1R18, CTAG2, RPH3A, ANKRD35,
SPACA5B, CLEC11A, KRT77, FAM117A, ASTL, ZSCAN18, ZNF701, CST11, CATSPERG, DNMT3L, CST3, PROCA1, GCKR, RBSN, B3GNT8, GZMM, PLEKHG5, SNX32, CD300LF, SCARB1, PTPRU, TMEM114, SYP, ARHGAP22, MEF2B,
SEMA5B, RUFY4, LSAMP, CLDN9, NFKBIL1, ATP6V1G2, WSB2, ERRFI1, ZNF415, LBX2, CD44, PGLYRP4, PAX2, ZNF630, ZNF579, GRB10, EPG5, ATP9A, MS4A10, LYPD5, HPN, APOBR, SLC38A5, KIF2B, CLPP,
WFDC9, PRPF40B, ERICH4, CD300C, OR10K1, SPSB1, EXOC3L2, ARSA, AURKC, PCGF2, ALOX15B, CRLF3, NECTIN2, SAPCD1, IQUB, TNN, OPRL1, CAMTA2, PAGR1, ZSCAN4, OR4M1, FLT3LG, TFDP1, SAMD4A, MEA1,
KLHDC3, STBD1, MMP9, HAS1, IL12A, NPEPL1, CDKL2, CADM4, ZNF41, SP7, S100A4, TPGS2, GPRASP3, ZNF600, NCR2, SPIB, PPARGC1B, NSD3, ACP4, KAZALD1, CPNE6, MUC13, CCDC124, SPRED1, OR6J1,
RASGRP2, BCL2L1, RGPD2, RGPD1, COXFA4L2, DENND1C, C5orf63, BRSK1, ZSCAN20, DPP8, ZNF610, EHD2, CD68, PLK5, LINGO1, GRIK5, CYP2A6, KLC3, ARPIN-AP3S2, ARPIN, TSPAN1, SLC22A13, PIK3R3, GNG8, CASP7,
FBLN2, LIN52, CAMK1, AQP1, ALDH6A1, VANGL1, SDCBP2, ADAMTS10, TTBK1, ZNFX1, TOMM40L, TCP10L, PNKD, AAMP, DCHS1, ZFHX4, SLCO2B1, SCN5A, RAPGEF3, KCNQ1, CRYBB1, WFIKKN1, RBP5, MRPL55, LOC112577516,
HDHD3, ELFN2, SULT2B1, NFASC, VKORC1, TRIM46, LARGE1, CORO2B, NOD2, YLPM1, NFE2, EDF1, GET4, QTGAL, F7, CRTAM, APEX2, SYNC, SNURF, SNRPN, SH3KBP1, SLC8A3, BEST2, PDE2A, WFDC8,
SEPTIN4, LCN6, OTOG, MTCH1, BPIFB6, FBXO17, LOXL3, CST1, BTRC, APOC4, ABCC12, PHLDA1, NKX2-6, CHMP5, C5orf47, BAG1, MAST2, PROC, NDRG1, DUSP9, COQ10A, GJB1, ADAMTS9, SLURP1, RNF175,
GP1BA, MARCHF9, IFNL1, CCDC97, B4GALT2, TSEN2, SPDYE16, SELENBP1, GLTP, TMEM185B, SYNGAP1, SLC5A1, PYCR3, LGALS13, CTF1, ANKRD36B, PLXNB1, PAQR7, YJU2, PKP2, SFXN5, POTEE, MAGEC3, ARHGEF1, A1BG,
UBXN6, LMAN1L, OR4C46, IGSF9, SPMIP6, NUTM2D, NYAP1, LRRC31, KRT14, CYP2A13, CEP192, SGCA, IL2RB, OR10AD1, MFAP4, FRMD4A, ABHD1, USP54, RND3, ISX, DPF1, SCRT2, HIF3A, DEFB118, C2orf81,
BMPR1B, BEGAIN, RBFOX1, CTSH, IL38, COPRS, CA9, BPIFB4, PPP2R5E, CIPC, RASAL1, RAET1L, WDR83, TICAM1, SFTPC, PTPN5, PRSS16, OR4C13, MAN2B1, ING4, PRKCD, PLEKHA6, RASD2, GATA1, XCR1,
TNP2, RPL29, POTEF, OPN4, PPAN-P2RY11, PPAN, LGALS7, PTMS, MARCHF4, CCKBR, LSM12, SFTPB, COL14A1, TMEM89, TEX51, RAB40C, GIPR, LINC01638, EFNA1, DDR1, ASPDH, ZNF527, SPDYE4, SNAPC1, LRRC4B,
ISLR2, CASC3, SPRR2G, CHMP4B, BST1, SHISAL2A, S100A13, S100A1, PKD2L1, KRTAP10-1, GAS2L2, CIRBP, SP6, NLGN3, SPMAP1, MSMP, CLIC1, ZFP57, TRIM39, SKAP2, ACY3, UCN2, NEUROD2, CTCFL, APBA1,
TMEM125, RGL2, MUCL3, CLDN7, SLX1B, SLX1A, OR8A1, MACROH2A1, CIMIP3, GUCA1A, BOLA2B, CST5, VSIG10L, OR4D9, MARVELD3, ENTREP3, SRD5A2, MGRN1, IQSEC1, DGKZ, LIMS2, LGALS14, IL15RA, EGLN2, TLK1,
SOX2, KRTAP19-3, KLHL12, PABIR3, PABIR2, EIF4EBP1, ATP13A2, ADAMTS14, ZNF423, ZNF274, SEMA6C, REM2, MC3R, ZNF662, TM9SF4, NBEAL2, IGFBP6, USB1, THOC7, PRELP, CRYBB3, CABP5, ATXN7, TGFB1I1, CFAP95,
CRB2, CPT1B, TBXA2R, RIMS1, RAB3B, RAB13, PRAF2, MXRA8, CATSPER1, PLTP, LOC112268355, KIR3DS1, KIR3DL1, ANP32D, TMEM139, TBCCD1, SULT6B1, PPP2R2C, NECAB2, LRRC55, FAM180B, DNAJB11, COL27A1, AMMECR1L, ZNF471,
WASHC5, NSMCE2, MAPK15, EIF3B, SLC45A2, SIGLEC7, SCNN1A, LTBR, EFHC1, ASGR2, XPO5, POLH, MYBBP1A, HAPLN4, FGD2, CDC42BPG, P2RX7, GH2, TBC1D25, RAB17, OR51F2, MKS1, MGLL, LUZP2, GFI1,
CRADD, CCL19, CBL, ATP5MC1, AFF3, ADD3, BLTP3A, SH2D4B, MICOS13, HSD11B1L, SLC25A12, NNMT, H3-3B, ARHGAP33, SLC17A7, SH3BP5L, NXPH1, FIGNL2, TAPBP, PGF, NRXN2, MRGPRG, LCNL1, IGSF21, EMC9,
CSF2RB, TAPBPL, MEIS3, MAGED2, LOC100132202, HRC, HPSE, DOK4, CPZ, CD74, BOLA3, LPCAT2, KCNV1, GNAI2, UBAP1, RORC, RASGRF2, RAD54L2, PRSS33, PJA1, LRRC18, CALHM1, TTC36, TMEM25, SPI1,
DMAP1, ANKRD36, SRRM1, SLC4A5, ZNF385A, ZNF331, PHKG2, BTNL10P, SEZ6L, RETNLB, NCSTN, FAM221B, DLK2, COPA, TMEM86B, ZNF260, UPF2, TRPV4, SULF1, STMN2, SLAIN2, PPARGC1A, NLRC5, NHLH1, LRRC4C,
GRAMD1B, GPR33, GAL3ST3, EEF1AKMT2, CLASRP, CAMLG, TGM2, SLC67A1, KLK11, NHSL3, GRAMD1A, CYP3A5, CDC42EP5, C5orf15, SLIT1, DYDC2, ATP2C2, ANKRD2, ZNF850, VXN, TSPO2, S100A8, KIAA0513, FSCN3, EPB41L1,
CUL9, RND2, PDE4A, KRTAP10-12, GNG14, CFAP58, CD300A, UGT3A1, TWNK, TREM2, RARA, OAZ2, NDC80, MRPL43, METTL4, KCNH6, BOLA2-SMG1P6, R3HDML, FIZ1, FER, CHUK, CHLSN, TMEM178A, SERPINF2, KRTAP26-1,
IFNL2, DNAJA4, CD27, TMEM204, GPHA2, FAM178B, ZMIZ2, OR1I1, NPTN, METTL1, IL17RE, GAL3ST4, EOLA1, EEF1AKMT3, ZNF525, PPIP5K1, PPARD, VAMP4, RPAP3, PNPLA8, OR6V1, OR2T3, OR10H4, NKAIN3, LRRC3B,
FUT2, FSIP2, FREM1, FAR1, ERICH5, DEFB4B, CCNA2, BPIFB1, BCL7A, UFD1, NUCLEOLIN, MFAP5, DUSP26, CCL1, CCDC137, BRINP1, BPIFB2, TRIM44, TNFRSF8, TMPRSS4, KCNAB2, HPCAL1, USP49, UPK1A, TNXB,
PPP3R2, PHB1, MEIS1, LOC102725023, KIR2DS2, KIR2DL3, KIR2DL2, KIR2DL1, JCAD, DBF4B, CEACAM18, AWAT1, WDR18, TREML2, SPEG, PRUNE2, CLEC3B, CEP68, ATP1A4, ANKRD40CL, ADGRD1, SYTL1, SSTR3, MICA, DNAJC5B,
CSRNP1, SEMA3G, POLR2H, MUC4, LRFN2, HRH3, CIMIP2B, DNAAF3, DMRTC1, CLCN2, CCL16, ATP6V0B, ZNHIT6, TNIP2, SYCE1, NAV2, IKZF4, GOLGA6L6, BCAS3, ARL17B, ARL17A, AIF1, PHACTR3, NPHP1, MBD1,
KLHL38, KIR2DS4, HRH2, GRK7, CFAP144, BPIFC, ATXN7L2, ATN1, SPRR2A, SLC15A3, NFILZ, HNF4A, HHIPL2, GPC2, GAP43, CFAP44, B4GALT5, ARHGAP25, AQP10, ACHE, SLC6A6, KCTD2, GPIHBP1, GCNA, GABRG3,
ATP5PD, ADAMTS5, TSPOAP1, SCIN, MRPS28, KCNIP2, ITGA7, EGFLAM, AP2B1, ADGRG7, ZDHHC12, WFDC5, UPK3B, TBKBP1, SNAI2, SESN2, SCAMP5, PTPN13, PRLHR, PAN2, OR4D6, NUFIP2, NMUR1, NACC1, MSRB2,
MEF2C, MAGI2, LOC112267881, LHCGR, KIR2DS1, DNAJB5, ANKRD17, UEVLD, TRIM32, KCNA2, FHIP1B, ASTN2, ZDHHC6, VTI1A, SORCS1, RAET1E, HLA-DOA, DMBT1, DLL3, RNF222, PTPRN, PRXL2A, TMT1B, MAGEA4, KRTAP9-2,
AXL, RNF220, EPHA8, BTK, PRKACA, POLD1, GNAI3, CCL17, ACKR1, ZNF77, NR1H2, HABP2, GLMP, FOXS1, ELK3, CXCR2, PRR30, PLA1A, AVPR1B, AMHR2, NPFF, LHFPL4, HOXB1, ECE1, CXCR5,
THRA, SGK2, QSER1, PSD, GSTA3, FAF2, ARHGAP30, ACSM4, GARIN5A, CCL24, CNKSR3, CAPN12, C1QA, TFF2, SYT13, SLC18A3, S100A16, PTK2, LPAR5, GPATCH1, EIF2AK2, CHAT, ZNF804B, ZNF566, ZNF557,
VRK2, TUB, SLITRK2, S100A6, PIAS1, PHC2, PGRMC1, PDE4DIP, OPCML, NCF1, MYO1C, KATNIP, IDH1, HOXA2, HIGD1C, GTF3C1, FOXP3, FBXW4, COL6A1, C18orf63, BAIAP2L1, ZNF28, TTYH2, SLC29A4, SIRPD,
PTPRM, MARK4, FPR1, EPB42, IFT38, ACTMAP, C16orf89, BATF2, TRO, SPRY4, OC90, LACRT, HEATR6, DCTN2, CEACAM5, TTLL2, TRPV5, TMEM215, SV2B, S100A9, RAB1A, PGAP3, OR8S1, OR10H1, NDUFS2

Factor: DTL (denticleless E3 ubiquitin protein ligase adapter)
